Organism: Rattus norvegicus
Source: Rat Genome Database disease ontology annotations
Evidence codes: ISO sequence orthology

Genes annotated directly (1):
- Dhfr (dihydrofolate reductase): ISO from CTD; ISO from OMIM; ISO from ClinVar PMID:1060915; 2 more

Disease: Megaloblastic Anemia due to Dihydrofolate Reductase Deficiency
Identifier: DOID:9003312
Synonyms: CONSTITUTIONAL MEGALOBLASTIC ANEMIA WITH SEVERE NEUROLOGIC DISEASE; DHFR Deficiency; DHFR-RELATED CONDITION
Parent terms: is a megaloblastic anemia
